microRNA set: Slc14a2
Species: Mus musculus
Database: miEAA, miRTarBase mature

microRNAs (4):
mmu-miR-182-5p mmu-miR-3065-5p mmu-miR-9-5p mmu-miR-96-5p
